D-lactate dehydrogenase (FAD) activity
Macaca mulatta, Gene Ontology annotations

Catalysis of the reaction: (R)-lactate + FAD + H+ = FADH2 + pyruvate.

Identifier: GO:0140170
Parent terms: is a D-lactate dehydrogenase activity
Aspect: molecular function
Evidence codes: IEA electronic annotation

Genes annotated directly (1):
- LDHD (lactate dehydrogenase D): enables, IEA
